microRNA set: delta4-3-oxosteroid 5beta-reductase activity (GO:0047787)
Species: Mus musculus
Database: miEAA, GO Annotations indirect mature

microRNAs (4):
- mmu-miR-188-5p
- mmu-miR-3968
- mmu-miR-448-5p
- mmu-miR-694
